Set: kcnj8
Organism: Homo sapiens
Source: Harmonizome dataset GeneRIF Biological Term Annotations
Set type: biological term
Association: gene-biological term associations from literature-supported statements describing functions of genes
Measurement: association by literature curation
potassium channel, inwardly rectifying subfamily J, member 8. Potassium channels are present in most mammalian cells, where they participate in a wide range of physiologic responses. The protein encoded by this gene is an integral membrane protein and inward-rectifier type potassium channel. The encoded protein, which has a greater tendency to allow potassium to flow into a cell rather than out of a cell, is controlled by G-proteins. Defects in this gene may be a cause of J-wave syndromes and sudden infant death syndrome (SIDS). [provided by RefSeq, May 2012] (NCBI Entrez Gene Database, 3764)

Genes (3):
ABCC8, KCNJ11, KCNJ8
